Organism: Rattus norvegicus
Source: miEAA, miRWalk Pathways mature

microRNAs (10):
- rno-miR-290
- rno-miR-30a-5p
- rno-miR-34a-5p
- rno-miR-24-3p
- rno-miR-30e-5p
- rno-miR-30b-5p
- rno-miR-23b-3p
- rno-miR-382-5p
- rno-miR-30c-5p
- rno-miR-130a-3p

microRNA set: P00052 TGF beta signaling pathway
